Organism: Homo sapiens
Source: miEAA, NPInter mature

microRNAs (4):
hsa-miR-145-3p, hsa-miR-205-3p, hsa-miR-330-3p, hsa-miR-5195-3p

microRNA set: ABHD17B
